# Cancer of Urinary Tract

Organism: Homo sapiens
Source: Enrichr library DisGeNET
Set type: genes associated with a disease
Resource: https://www.disgenet.org

Genes (33):
- FHIT (fragile histidine triad diadenosine triphosphatase)
- SULT1A1 (sulfotransferase family 1A member 1)
- NLRP2 (NLR family pyrin domain containing 2)
- VEGFA (vascular endothelial growth factor A)
- TP53 (tumor protein p53)
- MIR145 (microRNA 145)
- MSH2 (mutS homolog 2)
- SLC3A2 (solute carrier family 3 member 2)
- UBIAD1 (UbiA prenyltransferase domain containing 1)
- SLC7A5 (solute carrier family 7 member 5)
- ATR (ATR checkpoint kinase)
- SPZ1 (spermatogenic leucine zipper 1)
- NBN (nibrin)
- RREB1 (ras responsive element binding protein 1)
- THBS1 (thrombospondin 1)
- PCDH17 (protocadherin 17)
- TCF21 (transcription factor 21)
- MMUT (methylmalonyl-CoA mutase)
- DEFB1 (defensin beta 1)
- WWOX (WW domain containing oxidoreductase)
- SLC39A11 (solute carrier family 39 member 11)
- EZH2 (enhancer of zeste 2 polycomb repressive complex 2 subunit)
- PIK3CA (phosphatidylinositol-4,5-bisphosphate 3-kinase catalytic subunit alpha)
- PRSS55 (serine protease 55)
- OGG1 (8-oxoguanine DNA glycosylase)
- CCND1 (cyclin D1)
- FGFR3 (fibroblast growth factor receptor 3)
- DNMT1 (DNA methyltransferase 1)
- ERBB2 (erb-b2 receptor tyrosine kinase 2)
- CTNNB1 (catenin beta 1)
- SLC5A5 (solute carrier family 5 member 5)
- CRISP2 (cysteine rich secretory protein 2)
- MLH1 (mutL homolog 1)
